Organism: Macaca mulatta
Source: Gene Ontology annotations
Aspect: biological process
Evidence codes: IEA electronic annotation

Genes annotated directly (2):
- NEUROG1 (neurogenin 1): involved in, IEA
- TIFAB (TIFA inhibitor): involved in, IEA

GO term: hard palate morphogenesis
The developmental process by which a hard palate is generated and organized.
Identifier: GO:1905748
Synonyms: palatum durum morphogenesis
Parent terms: is a anatomical structure morphogenesis
